Organism: Rattus norvegicus
Source: Gene Ontology annotations
Aspect: biological process
Evidence codes: IMP mutant phenotype

Genes annotated directly (2):
- Nrg1 (neuregulin 1): involved in, IMP PMID:21092742
- Tspo (translocator protein): involved in, IMP PMID:29074640

GO term: negative regulation of corticosterone secretion
Any process that stops, prevents or reduces the frequency, rate or extent of corticosterone secretion.
Identifier: GO:2000853
Parent terms: is a negative regulation of glucocorticoid secretion; is a regulation of corticosterone secretion
Regulates: negatively regulates corticosterone secretion
